Transcription factor: Med12 (mediator complex subunit 12)
Species: Mus musculus
Database: TransmiR v3, ChIP-seq

Level 1: binding at a predicted promoter (94):
mmu-let-7g mmu-mir-101c mmu-mir-106a mmu-mir-106b mmu-mir-1192 mmu-mir-1195 mmu-mir-12180 mmu-mir-12185 mmu-mir-12188 mmu-mir-12189 mmu-mir-12191 mmu-mir-12193 mmu-mir-12197 mmu-mir-12201 mmu-mir-12202 mmu-mir-12206 mmu-mir-126a mmu-mir-128-1 mmu-mir-130a mmu-mir-135b mmu-mir-138-2 mmu-mir-142b mmu-mir-17 mmu-mir-181c mmu-mir-181d
mmu-mir-1893 mmu-mir-18a mmu-mir-18b mmu-mir-191 mmu-mir-192 mmu-mir-1934 mmu-mir-1936 mmu-mir-194-2 mmu-mir-1945 mmu-mir-1946b mmu-mir-1962 mmu-mir-1970b mmu-mir-1983 mmu-mir-19a mmu-mir-19b-1 mmu-mir-19b-2 mmu-mir-20a mmu-mir-20b mmu-mir-25 mmu-mir-26b mmu-mir-3059 mmu-mir-3063 mmu-mir-3075 mmu-mir-3108 mmu-mir-339
mmu-mir-342 mmu-mir-3473d mmu-mir-363 mmu-mir-425 mmu-mir-497b mmu-mir-5098 mmu-mir-5104b mmu-mir-5106 mmu-mir-5119 mmu-mir-5124a mmu-mir-5136 mmu-mir-5615-1 mmu-mir-5620 mmu-mir-5627 mmu-mir-599 mmu-mir-6236 mmu-mir-6347 mmu-mir-6352 mmu-mir-6369 mmu-mir-6546 mmu-mir-6769b mmu-mir-688 mmu-mir-6896 mmu-mir-6899 mmu-mir-6924
mmu-mir-6927 mmu-mir-695 mmu-mir-7005 mmu-mir-7012 mmu-mir-7053 mmu-mir-7074 mmu-mir-762 mmu-mir-7671 mmu-mir-8091 mmu-mir-8105 mmu-mir-8109 mmu-mir-8114 mmu-mir-8115 mmu-mir-8120 mmu-mir-875 mmu-mir-92a-1 mmu-mir-92a-2 mmu-mir-93 mmu-mir-9768

Level 2: binding at a promoter supported by high-throughput data (172):
mmu-mir-1957a, mmu-mir-186, mmu-mir-6913, mmu-mir-6241, mmu-mir-7652, mmu-mir-6963, mmu-mir-7063, mmu-mir-7081, mmu-mir-6926, mmu-mir-692-2, mmu-mir-1931, mmu-mir-1902, mmu-mir-5123, mmu-mir-8102, mmu-mir-7665, mmu-mir-6905, mmu-mir-7061, mmu-mir-6541, mmu-mir-1843b, mmu-mir-6922, mmu-mir-7a-1, mmu-mir-6993, mmu-mir-3062, mmu-mir-6951, mmu-mir-290a,
mmu-mir-7058, mmu-mir-6992, mmu-mir-7675, mmu-mir-291b, mmu-mir-6900, mmu-mir-7668, mmu-mir-199a-2, mmu-let-7f-1, mmu-mir-1892, mmu-mir-7052, mmu-mir-7038, mmu-mir-7036b, mmu-mir-6979, mmu-mir-3068, mmu-mir-697, mmu-mir-8112, mmu-mir-598, mmu-mir-5618, mmu-mir-1964, mmu-mir-7082, mmu-mir-8098, mmu-mir-6965, mmu-mir-1951, mmu-mir-7068, mmu-mir-6955,
mmu-mir-7033, mmu-mir-664, mmu-mir-1929, mmu-mir-5114, mmu-mir-3473e, mmu-mir-1958, mmu-mir-6962, mmu-mir-6987, mmu-mir-6994, mmu-mir-22, mmu-mir-103-1, mmu-mir-3473f, mmu-mir-8092, mmu-mir-1291, mmu-mir-6937, mmu-mir-692-3, mmu-mir-214, mmu-mir-6958, mmu-mir-6974, mmu-mir-7029, mmu-mir-7042, mmu-mir-294, mmu-mir-7069, mmu-mir-7650, mmu-mir-3077,
mmu-mir-1950, mmu-mir-7054, mmu-mir-6997, mmu-mir-1930, mmu-mir-6898, mmu-mir-23a, mmu-mir-7663, mmu-mir-6359, mmu-mir-7227, mmu-mir-293, mmu-mir-3535, mmu-let-7d, mmu-mir-6999, mmu-mir-103-2, mmu-mir-5130, mmu-mir-1955, mmu-mir-7036a, mmu-mir-6930, mmu-mir-27a, mmu-mir-6946, mmu-mir-6920, mmu-mir-7070, mmu-mir-207, mmu-mir-30c-1, mmu-mir-6907,
mmu-mir-3618, mmu-mir-7655, mmu-mir-6976, mmu-mir-1894, mmu-mir-8108, mmu-let-7i, mmu-mir-5619, mmu-mir-295, mmu-mir-5122, mmu-mir-5134, mmu-mir-7674, mmu-mir-7003, mmu-mir-423, mmu-mir-1947, mmu-mir-3061, mmu-mir-6391, mmu-mir-291a, mmu-mir-7116, mmu-mir-709, mmu-mir-3112, mmu-mir-6371, mmu-mir-7026, mmu-mir-6967-1, mmu-mir-7075, mmu-mir-7669,
mmu-mir-6418, mmu-mir-7651, mmu-mir-6952, mmu-mir-7657, mmu-mir-1190, mmu-mir-30e, mmu-mir-6990, mmu-mir-1306, mmu-mir-6975, mmu-mir-33, mmu-mir-7008, mmu-mir-6984, mmu-mir-5125, mmu-mir-3064, mmu-mir-6998, mmu-mir-3094, mmu-mir-21a, mmu-mir-2139, mmu-mir-7672, mmu-mir-292a, mmu-mir-1967, mmu-mir-3091, mmu-mir-6967-2, mmu-mir-7090, mmu-mir-546,
mmu-mir-3473g, mmu-mir-7237, mmu-mir-7006, mmu-mir-8094, mmu-mir-26a-2, mmu-mir-155, mmu-mir-101a, mmu-mir-7021, mmu-mir-3569, mmu-mir-6921, mmu-mir-8118, mmu-mir-6966, mmu-mir-7653, mmu-mir-1907, mmu-mir-3084-2, mmu-mir-7079, mmu-mir-140, mmu-let-7a-1, mmu-mir-6931, mmu-mir-24-2, mmu-mir-700, mmu-mir-1949
